# regulation of intracellular cholesterol transport

Organism: Mus musculus
Source: Gene Ontology annotations
Aspect: biological process
Evidence codes: IEA electronic annotation; IMP mutant phenotype; ISO sequence orthology; ISS sequence or structural similarity

Any process that modulates the frequency, rate or extent of the directed movement of cholesterol within cells.

Genes annotated directly (4):
- Abca2 (ATP-binding cassette, sub-family A member 2): involved in, IMP PMID:22748276; ISS; ISO
- Arv1 (ARV1 homolog, fatty acid homeostasis modulator): involved in, ISS; IEA; ISO
- Nus1 (NUS1 dehydrodolichyl diphosphate synthase subunit): acts upstream of or within, IMP (occurs in fibroblast) PMID:19723497; ISO | involved in, IEA
- Tmem97 (transmembrane protein 97): involved in, ISS; IEA; ISO

Further genes annotated to more specific terms (4):
Scp2, Anxa2, Pcsk9, Ldlrap1

Identifier: GO:0032383
Parent terms: is a regulation of cholesterol transport; is a regulation of intracellular sterol transport
Regulates: regulates intracellular cholesterol transport
Child terms with annotated genes: negative regulation of intracellular cholesterol transport (2); positive regulation of intracellular cholesterol transport (3)
